axoneme assembly
Xenopus laevis, Gene Ontology annotations

The assembly and organization of an axoneme, the bundle of microtubules and associated proteins that forms the core of cilia (also called flagella) in eukaryotic cells and is responsible for their movements.

Identifier: GO:0035082
Synonyms: ciliary axoneme assembly; cilium axoneme assembly; flagellar axoneme assembly; flagellum axoneme assembly
Parent terms: is a microtubule bundle formation; is a cellular component assembly; part of cilium assembly
Child terms with annotated genes: sperm axoneme assembly (2); axonemal dynein complex assembly (16); axonemal central apparatus assembly (1)
Aspect: biological process
Evidence codes: IEA electronic annotation

Genes annotated directly: acts upstream of or within, IEA (9):
dcx.L, cfap46.L, drc2.S, pierce1.S, rsph9.L, dcx.S, drc1.L, dnah3.S, dclk1.S

Further genes annotated to more specific terms (17):
ccdc39.L, cfap44.L, clxn.S, daw1.S, dnaaf10.L, dnaaf11.L, dnaaf19.L, dnaaf2.L, dnaaf3.L, dnaaf6.L, dnaaf8.L, dnah12.L, odad3.L, odad4.L, spef1.S, tpx2.L, zmynd10.L
